microRNA set: ZNF230
Species: Homo sapiens
Database: miEAA, miRTarBase mature

microRNAs (2):
hsa-miR-192-5p, hsa-miR-215-5p
